# Celecoxib Metabolism Pathway

Organism: Mus musculus
Source: SMPDB, Enrichment Map gene sets
Note: members projected from human orthologs

Genes (5):
- Cyp2d22 (cytochrome P450, family 2, subfamily d, polypeptide 22)
- Ptgs2 (prostaglandin-endoperoxide synthase 2)
- Cyp3a16 (cytochrome P450, family 3, subfamily a, polypeptide 16)
- Ugt1a9 (UDP glucuronosyltransferase 1 family, polypeptide A9)
- Ptgs1 (prostaglandin-endoperoxide synthase 1)

Identifier: SMP0000644
